Organism: Homo sapiens
Source: Alliance of Genome Resources disease annotations
Evidence codes: IAGP association of genotype and phenotype; IEA electronic annotation

Associated genes (1):
- MIP (major intrinsic protein of lens fiber): implicated, IAGP | implicated via orthology, IEA based on Mip (Mmu)

Disease: cataract 15 multiple types
A cataract that has material basis in heterozygous mutation in the MIP gene on chromosome 12q13.
Identifier: DOID:0110251
Synonyms: CTRCT15; MIP-RELATED CONDITION
Parent terms: is a autosomal dominant disease; is a cataract
